decreased vitamin D level
Mus musculus, Mouse Genome Informatics, Mammalian Phenotype annotations of single-gene genotypes

reduced level of vitamin D, any of a group of related, fat-soluble compounds that are derived from delta-5,7 steroids and play a central role in calcium metabolism; specific forms of vitamin D include calciferol (ergocalciferol; vitamin D2) and cholecalciferol (calciol; vitamin D3)

Identifier: MP:0012336
Parent terms: is a abnormal vitamin D level; is a decreased sterol level

Genes whose perturbation gives this phenotype (4):
- Abcb4 (ATP-binding cassette, sub-family B member 4): Abcb4<tm1Bor>/Abcb4<tm1Bor> PMID:23545228
- Phex (phosphate regulating endopeptidase homolog, X-linked): Phex<Mhdabap024>/Y PMID:29735309
- Snx10 (sorting nexin 10): Snx10<tm1a(EUCOMM)Raba>/Snx10<tm1a(EUCOMM)Raba> PMID:25811986; Snx10<em1Ael>/Snx10<em1Ael> PMID:32278070; Snx10<em2Ael>/Snx10<em2Ael> PMID:32278070
- Tcirg1 (T cell, immune regulator 1, ATPase, H+ transporting, lysosomal V0 protein A3): Tcirg1<tm1Ypl>/Tcirg1<tm1Ypl> PMID:25811986
